HUNK (hormonally up-regulated Neu-associated kinase)
Homo sapiens, KEA3, mentha library

Content: binding partners from mentha

Interacting proteins (7):
RABEP1, LIMK1, PPP2CA, LNX1, PPP2R1A, GRB2, CFL1
